Organism: Homo sapiens
Source: Harmonizome dataset GO Biological Process Annotations
Set type: biological process
Association: gene-biological process associations from curated gene annotations
Measurement: association by literature curation

Genes (14):
- SRF (serum response factor)
- THBS4 (thrombospondin 4)
- VCL (vinculin)
- CYP1B1 (cytochrome P450 family 1 subfamily B member 1)
- KIT (KIT proto-oncogene, receptor tyrosine kinase)
- KIFC3 (kinesin family member C3)
- IHH (Indian hedgehog signaling molecule)
- CDC42 (cell division cycle 42)
- PLEKHA7 (pleckstrin homology domain containing A7)
- POPDC1 (popeye domain cAMP effector 1)
- ITGB5 (integrin subunit beta 5)
- CTNNA1 (catenin alpha 1)
- CAMSAP3 (calmodulin regulated spectrin associated protein family member 3)
- JUP (junction plakoglobin)

Gene set: epithelial cell-cell adhesion
The attachment of an epithelial cell to another epithelial cell via adhesion molecules. (Gene Ontology, GO_0090136)
Link: http://amigo.geneontology.org/amigo/term/GO:0090136
